Curated Gene Ontology annotations of one organism
Evidence codes: ISS sequence or structural similarity

mitochondrial electron transport, NADH to ubiquinone (biological process, GO:0006120)
- MT-ND3 (NADH-ubiquinone oxidoreductase chain 3): involved in, ISS

NADH dehydrogenase (ubiquinone) activity (molecular function, GO:0008137)
- MT-ND3: enables, ISS

mitochondrial inner membrane (cellular component, GO:0005743)
- MT-ND3: located in, ISS

Organism: Reithrodontomys megalotis
